Gene list: hormones
Species: Homo sapiens
Database: Harmonizome dataset GeneRIF Biological Term Annotations
Set type: biological term
Association: gene-biological term associations from literature-supported statements describing functions of genes
Measurement: association by literature curation

Genes (183):
ABCA1, ABCG2, ACE, ACP3, ADA, ADH1C, ADIPOQ, ADIPOR1, ADIPOR2, ADM, AHR, AKR1D1, AKT1, APOE, AQP1, AR, ATP7A, ATP7B, AVP, AZIN2, BRCA1, BRCA2, C3, CCL2, CCNB1,
CD55, CEBPA, CGA, CGB3, CREB1, CREM, CRH, CRP, CRYM, CSF1, CSH1, CUBN, CXCL12, CYP17A1, CYP3A4, CYP3A5, EMP2, ESR1, FOLR1, FOXO3, FSHR, G6PD, GAST, GH1, GH2,
GHR, GHRL, GNRH1, GNRH2, GPER1, GSK3B, HAMP, HCRT, HLA-G, HNF1A, HNF4A, HOXA10, HTR1A, IGF1, IGFBP2, IL10, IL1B, IL1R2, IL2, IL6, INHBB, INSL3, ITGAV, ITGB3, ITLN1,
KCNJ1, KCNK2, KLK3, KRT15, LEP, LEPQTL1, LEPR, LHCGR, LNPEP, LRP2BP, LYVE1, MAPK1, MAPK3, MC1R, MED1, MIR103A1, MIR155, MIR21, MIR27B, MIR379, MME, MSMB, NAGS, NCOA3, NCOR2,
NEDD4, NFKB1, NFYA, NGF, NPPA, NPPB, NPR3, NR1H3, NR3C1, OXT, PARP1, PDE4D, PGR, PIK3CA, PLK1, POMC, POSTN, POU2F1, PRKAR1A, PRKCA, PRKCD, PRL, PRLR, PROP1, PSAP,
PTH, PTH1R, PTH2, PTH2R, PTHLH, PTK2, PTPN11, PTX3, PYY, PYY3, RBP4, RETN, RGN, RLN1, RLN2, RORA, SCNN1B, SCNN1G, SFTPA1, SGK1, SHBG, SLC24A3, SLC31A1, SLC6A2, SLCO1C1,
SLCO2B1, SLU7, SNCA, SOD1, SOD2, SOST, SP1, SREBF2, SRSF3, STAR, STK11, TBX21, TCF7L2, TERT, TF, TG, TGFB1, THRA, THRB, TLR8, TLR9, TNFRSF11A, TNFRSF11B, TNFRSF6B, TNFSF11,
TP53, TRPM6, TSHR, TSPO, TTLL5, WDR19, WDR77, WNK1
